Golgi stack
Candida albicans SC5314, Gene Ontology annotations

The set of thin, flattened membrane-bounded compartments, called cisternae, that form the central portion of the Golgi complex. The stack usually comprises cis, medial, and trans cisternae; the cis- and trans-Golgi networks are not considered part of the stack.

Identifier: GO:0005795
Synonyms: Golgi cisternae
Parent terms: is a Golgi apparatus subcompartment
Child terms with annotated genes: Golgi cisterna (14)
Aspect: cellular component
Evidence codes: IBA biological aspect of ancestor

Genes annotated directly (2):
- USO1 (Uso1p): is active in, IBA
- SEC18 (AAA family ATPase): is active in, IBA

Further genes annotated to more specific terms (14):
ANP1, CAALFM_C103050WA, CAALFM_C202000WA, CAALFM_C205050CA, CAALFM_C406770WA, CAALFM_C504860CA, CAALFM_C602940CA, CAALFM_C701740CA, HOC1, MNN11, MNN9, MNT1, OCH1, VAN1
